# Coloboma of eyelid

Organism: Homo sapiens
Source: Enrichr library DisGeNET
Set type: genes associated with a disease
Resource: https://www.disgenet.org

Genes (20):
FZD5, ESCO2, POLR1C, RIPK4, IFIH1, ADNP, RNASEH2A, ABCB6, TREX1, DHODH, RNASEH2B, FREM1, ADAR, FGFR1, TCOF1, POLR1D, SALL2, PAX6, RNASEH2C, SAMHD1
